Ddx18 (DEAD box helicase 18)
Mus musculus, TransmiR v3, ChIP-seq

Level 1: binding at a predicted promoter (1):
mmu-mir-101c
